# Genetic central precocious puberty in female

Organism: Homo sapiens
Source: Orphanet rare diseases and associated genes

Associated genes (3):
- KISS1R (KISS1 receptor): disease-causing germline mutation(s), PMID:32228714
- DLK1 (delta like non-canonical Notch ligand 1): disease-causing germline mutation(s), PMID:30733078
- MKRN3 (makorin ring finger protein 3): disease-causing germline mutation(s), PMID:23738509

Identifier: ORPHA:650077
Parent terms: is a Genetic central precocious puberty; is a Rare central precocious puberty in female
